Organism: Homo sapiens
Source: Harmonizome dataset GO Biological Process Annotations 2023
Set type: biological process
Association: gene-biological process associations from curated gene annotations
Measurement: association by literature curation

Genes (12):
EMILIN1, FCER1G, FUNDC2, GNAQ, IL6, LILRA2, LILRP2, NRG1, SYK, TEC, TREM2, TXK

Gene list: regulation of cell activation
Any process that modulates the frequency, rate or extent of cell activation, the change in the morphology or behavior of a cell resulting from exposure to an activating factor such as a cellular or soluble ligand. (Gene Ontology, GO_0050865)
Link: http://amigo.geneontology.org/amigo/term/GO_0050865
